Structure: urethral tube epithelium of female
Species: Mus musculus
Database: Alliance of Genome Resources curated wild-type expression
Description: The urethral tube epithelium of female (syn: proximal urethral epithelium of female) is the open, proximal part of the epithelium of phallic urethra of female that has canalised into a tube. This structure is distinct from the urethral plate epithelium: when the urethral plate epithelium opens, forming a lumen, it is referred to as the urethral tube epithelium. During development, the tube progresses distally as canalisation progresses distally. First seen at TS:21 in the proximal genital tubercle of female.
Identifier: EMAPA:31530
Parent terms: is a proximal urethral epithelium; part of epithelium of phallic urethra of female
Aspect: anatomical structure

Genes expressed here (24):
- Atp1b1 (ATPase, Na+/K+ transporting, beta 1 polypeptide): (TS23, RNA in situ)
- Col17a1 (collagen, type XVII, alpha 1): (TS21, RNA in situ)
- Dlx6os3 (distal-less homeobox 6, opposite strand 3): (TS21, RNA in situ)
- Dsc3 (desmocollin 3): (TS21, RNA in situ)
- Dsg2 (desmoglein 2): (TS21, RNA in situ)
- Elf3 (E74-like factor 3): (TS23, RNA in situ)
- Gata3 (GATA binding protein 3): (TS23, RNA in situ)
- Gja1 (gap junction protein, alpha 1): (TS21, RNA in situ)
- Grid2 (glutamate receptor, ionotropic, delta 2): (TS21, RNA in situ)
- Gucy1a1 (guanylate cyclase 1, soluble, alpha 1): (TS21, RNA in situ)
- Hoxb13 (homeobox B13): (TS21, RNA in situ)
- Igfbp2 (insulin-like growth factor binding protein 2): (TS21, RNA in situ)
- Kcnk1 (potassium channel, subfamily K, member 1): (TS23, RNA in situ)
- Krt15 (keratin 15): (TS21, RNA in situ)
- Krt6a (keratin 6A): (TS21, RNA in situ)
- Meis1 (Meis homeobox 1): (TS23, RNA in situ)
- Nfib (nuclear factor I/B): (TS23, RNA in situ)
- Nr3c1 (nuclear receptor subfamily 3, group C, member 1): (TS23, RNA in situ)
- Scel (sciellin): (TS23, RNA in situ)
- Slc14a1 (solute carrier family 14 (urea transporter), member 1): (TS21, RNA in situ)
- Smoc2 (SPARC related modular calcium binding 2): (TS21, RNA in situ)
- Tspan12 (tetraspanin 12): (TS21, RNA in situ)
- Ttr (transthyretin): (TS21, RNA in situ)
- Wnt7a (WNT family member 7A): (TS21, RNA in situ)
